regulation of respiratory burst involved in inflammatory response (GO:0060264)
Mus musculus, miEAA, GO Annotations indirect mature

microRNAs (1):
mmu-miR-448-3p
